Organism: Mus musculus
Source: Mouse Genome Informatics, Mammalian Phenotype annotations of single-gene genotypes

Genes whose perturbation gives this phenotype (2):
- Aldh1l2 (aldehyde dehydrogenase 1 family, member L2): Aldh1l2<tm2e(KOMP)Wtsi>/Aldh1l2<tm2e(KOMP)Wtsi> PMID:33168096
- Hip1 (huntingtin interacting protein 1): Hip1<tm5.1(HIP1)Tsr>/Hip1<tm5.1(HIP1)Tsr> PMID:30224518

Further genes annotated to more specific terms (1):
Shmt1

Phenotype: decreased cystathionine level
reduction in the amount of cystathionine, a modified amino acid generated by enzymic means from homocysteine and serine; cystathionine is an intermediate in the synthesis of cysteine
Identifier: MP:0030685
Synonyms: reduced cystathionine level
Parent terms: is a decreased amino acid level; is a abnormal cystathionine level
Child terms with annotated genes: decreased circulating cystathionine level (1)
